Organism: Homo sapiens
Source: Alliance of Genome Resources disease annotations
Evidence codes: IAGP association of genotype and phenotype; IEA electronic annotation

Associated genes (1):
- L1CAM (L1 cell adhesion molecule): implicated, IAGP PMID:7920659; IAGP | implicated via orthology, IEA based on L1cam (Rno)

Disease: X-linked congenital hydrocephalus
A congenital hydrocephalus that has material basis in homozygous mutation in the L1CAM gene on chromosome Xq28. Additional features include stenosis of the aqueduct of Sylvius, adducted thumbs, spastic paraparesis and impaired intellectual development.
Identifier: DOID:0070686
Synonyms: HSAS; HSAS1; HYCX; hydrocephalus due to aqueductal stenosis; hydrocephalus due to congenital stenosis of aqueduct of sylvius; hydrocephalus, X-linked
Parent terms: is a congenital hydrocephalus; is a X-linked recessive disease
